Organism: Homo sapiens
Source: miEAA, miRPathDB GO Biological process mature

microRNAs (1):
- hsa-miR-326

microRNA set: negative regulation of immature T cell proliferation
